Organism: Mus musculus
Source: Alliance of Genome Resources curated wild-type expression
Aspect: anatomical structure

Genes expressed here (15):
- Ryr3 (ryanodine receptor 3): (TS28, western) PMID:9384575
- Notch3 (notch 3): (TS21, RNA in situ) PMID:15882997
- Magel2 (MAGE family member L2): (TS22, RNA in situ) PMID:27436578
- Tead4 (TEA domain family member 4): (TS23, RNA in situ) PMID:8702974
- Ryr1 (ryanodine receptor 1, skeletal muscle): (TS28, western) PMID:9384575
- Ahr (aryl-hydrocarbon receptor): (TS23, immunohistochemistry) PMID:8589437
- Ghr (growth hormone receptor): (TS28, RNase protection) PMID:7835269
- Prkaca (protein kinase, cAMP dependent, catalytic, alpha): (TS22, RNA in situ) PMID:8794865; (TS24, RNA in situ) PMID:8794865
- Rtl1 (retrotransposon Gaglike 1): (TS28, RT-PCR) PMID:32878913; (TS24, RT-PCR) PMID:32878913; 2 more
- Ldb3 (LIM domain binding 3): (TS22, RNA in situ) PMID:10391924
- Notch2 (notch 2): (TS21, RNA in situ) PMID:15882997
- Pitx2 (paired-like homeodomain transcription factor 2): (TS28, knock-in reporter) PMID:17166778
- Ndrg2 (N-myc downstream regulated gene 2): (TS28, immunohistochemistry) PMID:16520977; (TS23, immunohistochemistry) PMID:16520977
- Notch1 (notch 1): (TS21, RNA in situ) PMID:15882997
- Pax7 (paired box 7): (TS27, immunohistochemistry) PMID:32878913

Further genes annotated to more specific terms (42):
- Ano1 (anoctamin 1, calcium activated chloride channel)
- Fgf7 (fibroblast growth factor 7)
- Ca13 (carbonic anhydrase 13)
- Egln3 (egl-9 family hypoxia-inducible factor 3)
- Tmem14c (transmembrane protein 14C)
- Cdkn1c (cyclin dependent kinase inhibitor 1C)
- Plp1 (proteolipid protein (myelin) 1)
- Lrch2 (leucine-rich repeats and calponin homology (CH) domain containing 2)
- Arhgap36 (Rho GTPase activating protein 36)
- Hes6 (hairy and enhancer of split 6)
- Tpm2 (tropomyosin 2, beta)
- Stc1 (stanniocalcin 1)
- Fndc5 (fibronectin type III domain containing 5)
- Tnnt3 (troponin T3, skeletal, fast)
- Pygm (muscle glycogen phosphorylase)
- Cyp26a1 (cytochrome P450, family 26, subfamily a, polypeptide 1)
- Nrk (Nik related kinase)
- Vgll3 (vestigial like family member 3)
- Fap (fibroblast activation protein)
- Fhl1 (four and a half LIM domains 1)
- Dpt (dermatopontin)
- Galnt17 (polypeptide N-acetylgalactosaminyltransferase 17)
- Wt1 (WT1 transcription factor)
- Dgkb (diacylglycerol kinase, beta)
- Pax1 (paired box 1)
- Ntn1 (netrin 1)
- Epha3 (Eph receptor A3)
- Zfp663 (zinc finger protein 663)
- Htra1 (HtrA serine peptidase 1)
- Ren1 (renin 1 structural)
- Alb (albumin)
- Tpm1 (tropomyosin 1, alpha)
- Zcchc12 (zinc finger, CCHC domain containing 12)
- Adhfe1 (alcohol dehydrogenase, iron containing, 1)
- Pitx1 (paired-like homeodomain transcription factor 1)
- Chrng (cholinergic receptor, nicotinic, gamma polypeptide)
- Ctnna2 (catenin alpha 2)
- Art5 (ADP-ribosyltransferase 5)
- Acta2 (actin alpha 2, smooth muscle, aorta)
- Fibin (fin bud initiation factor homolog (zebrafish))
- Amer1 (APC membrane recruitment 1)
- Hacd1 (3-hydroxyacyl-CoA dehydratase 1)

Structure: abdomen musculature
Identifier: EMAPA:35103
Parent terms: part of abdomen; part of trunk musculature
Child terms with annotated genes: anterior abdominal wall musculature (43)
